microRNA set: positive regulation of fatty acid beta-oxidation (GO:0032000)
Species: Rattus norvegicus
Database: miEAA, GO Annotations indirect mature

microRNAs (5):
rno-miR-107-3p, rno-miR-139-5p, rno-miR-203a-3p, rno-miR-29a-3p, rno-miR-30a-5p
